regulation of postsynaptic density assembly
Rattus norvegicus, Gene Ontology annotations

Any process that modulates the frequency, rate or extent of postsynaptic density assembly, the aggregation, arrangement and bonding together of a set of components to form a postsynaptic density.

Identifier: GO:0099151
Parent terms: is a regulation of postsynaptic specialization assembly; is a regulation of excitatory synapse assembly; is a regulation of postsynaptic density organization
Regulates: regulates postsynaptic density assembly
Aspect: biological process
Evidence codes: EXP inferred from experiment; IBA biological aspect of ancestor; IDA direct assay; IEA electronic annotation; IMP mutant phenotype; ISO sequence orthology

Genes annotated directly (14):
- Caskin1 (CASK interacting protein 1): involved in, IBA; ISO
- Cbln1 (cerebellin 1 precursor): involved in, IEA; ISO
- Cript (CXXC repeat containing interactor of PDZ3 domain): involved in, IDA (occurs in glutamatergic synapse; occurs in hippocampal formation) PMID:10570482; IMP (occurs in glutamatergic synapse; occurs in hippocampal formation) PMID:10570482
- Grid2 (glutamate ionotropic receptor delta type subunit 2): involved in, IEA; ISO
- Iqsec2 (IQ motif and Sec7 domain ArfGEF 2): involved in, IEA; ISO
- Lats1 (large tumor suppressor kinase 1): involved in, EXP (occurs in glutamatergic synapse; occurs in hippocampal formation) PMID:29317530; IDA (occurs in glutamatergic synapse; occurs in hippocampal formation) PMID:29317530; IMP (occurs in glutamatergic synapse; occurs in hippocampal formation) PMID:29317530
- Lrfn1 (leucine rich repeat and fibronectin type III domain containing 1): involved in, IDA (occurs in hippocampal formation) PMID:16630835; IMP (occurs in hippocampal formation) PMID:16630835
- Lrfn4 (leucine rich repeat and fibronectin type III domain containing 4): involved in, IBA; IEA; ISO
- Lrrc4b (leucine rich repeat containing 4B): involved in, IDA (occurs in glutamatergic synapse; occurs in hippocampal formation) PMID:19252495; IMP (occurs in glutamatergic synapse; occurs in hippocampal formation) PMID:19252495; IBA
- Lrrtm1 (leucine rich repeat transmembrane neuronal 1): involved in, IDA (occurs in glutamatergic synapse; occurs in hippocampal formation) PMID:19285470; IMP (occurs in glutamatergic synapse; occurs in hippocampal formation) PMID:19285470
- Lrrtm2 (leucine rich repeat transmembrane neuronal 2): involved in, IDA (occurs in Schaffer collateral - CA1 synapse) PMID:19285470; IDA (occurs in hippocampal mossy fiber to CA3 synapse) PMID:19285470; IDA (occurs in glutamatergic synapse; occurs in hippocampal formation) PMID:19285470; IDA (occurs in brain) PMID:19285470; 4 more
- Ptprd (protein tyrosine phosphatase, receptor type, D): involved in, EXP (occurs in glutamatergic synapse; occurs in retina) PMID:29024665; IDA (occurs in glutamatergic synapse; occurs in retina) PMID:29024665; IEA; ISO
- Ptprs (protein tyrosine phosphatase, receptor type, S): involved in, EXP (occurs in glutamatergic synapse; occurs in hippocampal formation) PMID:21262467; IDA (occurs in glutamatergic synapse; occurs in hippocampal formation) PMID:21262467; IMP (occurs in glutamatergic synapse; occurs in hippocampal formation) PMID:21262467; IEA; 1 more
- Sipa1l1 (signal-induced proliferation-associated 1 like 1): involved in, IDA (occurs in glutamatergic synapse; occurs in hippocampal formation) PMID:11502259; IMP (occurs in glutamatergic synapse; occurs in hippocampal formation) PMID:11502259

Genes annotated directly: involved in, ISO (7):
- Il1rap (interleukin 1 receptor accessory protein)
- Ptk2b (protein tyrosine kinase 2 beta)
- Prickle2 (prickle planar cell polarity protein 2)
- Prickle1 (prickle planar cell polarity protein 1)
- Nlgn1 (neuroligin 1)
- Fgfr1 (Fibroblast growth factor receptor 1)
- Nrxn1 (neurexin 1)
